microRNA set: KRT33B
Species: Homo sapiens
Database: miEAA, miRTarBase mature

microRNAs (13):
- hsa-miR-3925-5p
- hsa-miR-548m
- hsa-miR-16-5p
- hsa-miR-6831-5p
- hsa-miR-195-5p
- hsa-miR-424-5p
- hsa-miR-497-5p
- hsa-miR-4650-3p
- hsa-miR-6838-5p
- hsa-miR-3927-3p
- hsa-miR-922
- hsa-miR-15b-5p
- hsa-miR-15a-5p
